Organism: Homo sapiens
Source: Harmonizome dataset NURSA Protein Complexes
Set type: protein complex
Association: protein-protein complex associations by identification of protein in complex recovered using IP-MS
Measurement: protein complex by immuno-precipitation followed by mass spectrometry

Genes (175):
RNH1 OSBPL6 EHMT2 PTBP3 FLNA MKI67 SPCS2 NCOA6 HNRNPL PKM DOCK7 PHGDH MEF2D HSPA5 TKT DSG1 ENO2 VIM HNRNPU TICAM1 H2BC10 NDRG1 DARS1 CAPN1 RPS8
AKR1B10 FIGNL1 SYNE2 RPS28 CSTA PLS1 ENO1 EEF2 CLTC RPSA GPI MYSM1 ALDOA ARPC4 LDHA RUVBL1 TUBB2A GTF2I POU5F1B MYL6 RPL18 FLG UBC TOP2B GSTP1
FAT1 PPP1R10 CCT4 GAPDH CKMT1B CAPZA1 KIAA1958 EEF1A1 ACTG1 NOP56 C4A TYMP HSP90AB1 ACTG2 NUP98 GALNT5 RBBP7 DDX3Y ACLY CALML3 EIF4A1 SFN CTSD TUBA1C IKBIP
EEF1D CDYL EEF1G ANKS1A RPL7 CALML5 MACROH2A1 JUP RPS25 PGK2 TUBB PRDX1 CCT7 SF3A3 DOCK4 ACTN4 FHL3 SLX4 MORC2 DNM2 YWHAZ HSPA2 HSPA1L PUM1 TAGLN2
TUBB6 HSPA8 SBSN NUMA1 MYH9 SIPA1L1 RPL10A RPL15 TPI1 FARSB FASN OGT NPM1 TUBB4B DSP DCD MEF2A MYL12B RUVBL2 NAMPT LYZ TJP1 DGKK SOX13 SDK2
TXLNA TOP2A CCT3 NSFL1C PIK3CD PLEC PKP1 HSP90B1 TUBA3E C10orf88 TOX4 RPL11 LRCH1 LGALS7B DDX21 ANXA2 NAT10 IRAG2 TRIM29 VCP NMI HSPB1 KPNB1 CHMP7 VPS4B
OSBPL3 RIF1 YWHAG MSN FLG2 POLR2A FABP5 TJP2 HSPA1B HSPA1A HSP90AA1 ACTBL2 HSPD1 CKAP4 LMNA VPS4A SMARCE1 S100A8 PCMT1 FHOD1 RPLP2 EPRS1 ATP5F1A SERPINB3 HSPA6

Gene list: BL8271 (VPS4B)
